sick sinus syndrome
Homo sapiens, DISEASES (Jensen lab), knowledge channel; confidence from 1 to 5

A condition caused by dysfunctions related to the SINOATRIAL NODE including impulse generation (CARDIAC SINUS ARREST) and impulse conduction (SINOATRIAL EXIT BLOCK). It is characterized by persistent BRADYCARDIA, chronic ATRIAL FIBRILLATION, and failure to resume sinus rhythm following CARDIOVERSION. This syndrome can be congenital or acquired, particularly after surgical correction for heart defects.

Identifier: DOID:13884
Synonyms: Sick Sinus Node Syndrome; Sinus Node Disease; Sinus Node Diseases; sinus node dysfunction; sinus node infection
Parent terms: is a sinoatrial node disease; is a syndrome; is a Sinus Arrhythmia; is a Heart Block

Genes annotated directly (3):
- HCN4 (hyperpolarization activated cyclic nucleotide gated potassium channel 4): confidence 5, MedlinePlus
- SCN5A (sodium voltage-gated channel alpha subunit 5): confidence 5, MedlinePlus
- MYH6 (myosin heavy chain 6): confidence 5, MedlinePlus
